# meiotic recombination initiation complex

Organism: Saccharomyces cerevisiae S288C
Source: Gene Ontology annotations
Aspect: cellular component
Evidence codes: IDA direct assay

A protein complex that initiates the formation of double-strand breaks (DSBs) required for meiotic recombination. Consists of a protein that catalyses formation of the double-strand breaks (Spo11 in S. cerevisiae and Rec12 in S. pombe), and a number of accessory proteins.

Genes annotated directly (1):
- PDS5 (sister chromatid cohesion factor PDS5): part of, IDA PMID:31617566

Identifier: GO:0035808
Parent terms: is a nuclear protein-containing complex; part of condensed nuclear chromosome
